Organism: Homo sapiens
Source: Harmonizome dataset GO Biological Process Annotations 2025
Set type: biological process
Association: gene-biological process associations from curated gene annotations
Measurement: association by literature curation

Genes (15):
- BEST1 (bestrophin 1)
- GIPC1 (GIPC PDZ domain containing family member 1)
- GJA1 (gap junction protein alpha 1)
- KCNK1 (potassium two pore domain channel subfamily K member 1)
- KCNK2 (potassium two pore domain channel subfamily K member 2)
- NHERF1 (NHERF family PDZ scaffold protein 1)
- SLC17A6 (solute carrier family 17 member 6)
- SLC17A8 (solute carrier family 17 member 8)
- SLC1A1 (solute carrier family 1 member 1)
- SLC1A3 (solute carrier family 1 member 3)
- SLC32A1 (solute carrier family 32 member 1)
- SLC6A1 (solute carrier family 6 member 1)
- SLC6A13 (solute carrier family 6 member 13)
- SLC6A6 (solute carrier family 6 member 6)
- SLC7A14 (solute carrier family 7 member 14)

Gene set: acidic amino acid transport
The directed movement of acidic amino acids, amino acids with a pH below 7, into, out of or within a cell, or between cells, by means of some agent such as a transporter or pore. (Gene Ontology, GO_0015800)
Link: http://amigo.geneontology.org/amigo/term/GO:0015800
